Septic Shock_Whole blood_GSE9692
Homo sapiens, Harmonizome dataset GEO Signatures of Differentially Expressed Genes for Diseases

Study: GSE9692
Link: http://www.ncbi.nlm.nih.gov/geo/query/acc.cgi?acc=GSE9692
Set type: disease perturbation
Association: gene-disease associations by differential expression of gene following disease perturbation
Measurement: gene expression by microarray

Increased expression (300):
TOR1AIP2 TKFC LOC100505609 ZDHHC3 CPXCR1 STOML3 CCDC198 SLCO1B1 RAB7A RPS6KA6 CEP57L1 CCDC83 CNNM2 STXBP5L GARIN5B FANCB HOXD1 OR2J2 HDAC4 MMP20 GINS4 FBXL18 LOC100130642 SERHL2 PCDHGB7
RDM1 REDIC1 WDR49 GABRG2 PCDHA12 MATN3 PHLDA1 LOC100127886 SNX24 ACACA CYB5R1 GUCY2C FGF14-AS2 RAB3IP PLN LRRN4CL CLTB KLHL18 INTS4 SEC61A2 ANGPTL1 STK35 SOX30 CHD5 NAG18
TOP3A PDXDC1 VASH2 F2RL2 PDE10A TBC1D7 CHERP LINC00690 TRPM1 ACTA2 BNC1 PRR16 SIAE RFTN2 GABRA6 SLC25A3P1 B3GNT9 CXCL2 GRID1 SLC35G1 TMEM165 ZNF778 SLC3A1 PIGZ ZNF560
SAMD5 MYLK3 PTPN1 LOC643923 TM4SF1 TNP2 GDPD1 KIF1B TCEANC SLC24A1 LOC100128175 LOC100506071 FRMD6 ZNF521 SMG7 TUSC2 LINC00682 JARID2-AS1 KCNRG SLC49A4 AVL9 ANO3 EPAS1 RSPH14 UQCR11
SLC25A2 ZNF789 MIR3936HG ARL8A TCAM1P TNKS MYRIP ATG10 RNF32-DT PPME1 CFAP157 RARRES1 PGCKA1 HEXD DSG3 XKR4 PRKAG3 SLC17A8 CXorf58 NAP1L4 KRT40 DYDC2 LOC100130691 DCTN2 LINC00309
LDLR LRRC2 LOC100288490 MTNR1A LOC286071 SHROOM4 ANAPC11 SH3RF3-AS1 NSD1 EPM2A PTPN14 ARMCX4 DNM2 MIA2 ZFC3H1 PIGV COQ3 H2AJ ZNF674 ZNF846 C1orf220 DNAJC12 ZNF461 ZNF821 CTXN3
TRNAU1AP STK16 GALNT5 HPD MTBP TTC29 BRAF MMD2 LEAP2 SYNPO2 GPC5 ATE1 CATSPERB FMO9P LOC286254 SCLY LOC644794 USP9X SNX12 TUSC3 AQP4 ITGA2 RIPK3 SLC7A4 MAPK10
CLSPN GPR22 ZFYVE1 TMEM220 DLG1-AS1 OGN CPLANE1 UBE3B S100A13 VGLL3 GPR156 PPP2R3A CBR3-AS1 PPP1R26 C9orf57 LRRTM4 PRKG1 YY2 ZMAT5 LDLRAD3 PLEKHJ1 LOC100507156 COG1 LUZP2 TIMM13
LINC00458 SLITRK6 ETS2 TMEM161A RGS20 LOC100132207 LOC100506235 AFF4 ZSCAN23 KNG1 EFCAB5 SCN11A SNORC MPP4 SCGB1D1 RASAL2 TYR ARHGEF28 NCOR1 LPP ENSA C6orf58 DRC3 RABIF MAP3K13
PSG1 SIX3 ATP2A2 CAPZA1 SCRG1 SSU72 GRK4 MST1 FAM181A-AS1 SCAMP4 HOTAIR RAMP2-AS1 DPY19L3 STX19 HRH1 HSD17B6 SLC60A1 FAM66C PCIF1 LOC100507389 SCUBE2 LINC02901 POSTN RYR3 RALGAPA2
KRTAP4-4 FOXA1 FAM149A TTTY11 TNFRSF9 CARD19 GLOD5 KIF24 GPRASP3 EYA3 FLJ35700 ADGRF3 LINC02880 TMEM225 FRK INTS15 CDH13 ST7L RNF185 TRPV1 LINC00574 DMC1 SLC7A11 SLC4A5 SPATA8
IL36B DPYSL5 UROD SV2C SLC39A9 ITGB1BP2 FGF12 CASP9 PABIR1 PLCZ1 EBLN2 CTNS ALDH1L2 S1PR3 SGO1 DLGAP1-AS1 SLC22A25 TAFAZZIN VOPP1 KRTAP2-2 SPAG17 STX6 MIPOL1 ZC3H11D GET4

Decreased expression (300):
SYVN1, HBA2, GTF2A1, NDUFV1, LOC100133920, TMEM182, TMEM134, ARAP2, HBA1, EBF4, TRAF7, TATDN2, RNH1, GLRA3, KCNK12, ZNF710, ENTPD3-AS1, ENTPD6, TRO, GALNT13, SALL1, NKAIN3, GLI4, GNL1, ZNF311,
ADO, PUM2, LIN9, ZCWPW2, CALCB, CFAP20DC, EFCAB6, MRGPRX1, FLJ31356, DBNDD1, TMEM47, RGS7, TAF4, BTF3P11, CNTN1, MAG, HNF1A, HPS6, MYH11, DES, SHISA6, ZNF626, MSX2, SSPOP, OR2L2,
CDK14, CALM2, C7, SNCB, HDAC9, TRIM40, PARD6G, FARP2, C2CD4B, STARD7, DUSP19, ZBED5, HERC3, ZNF480, LOC100129620, RPRML, CTU2, PCDH20, DCLK1, SERGEF, MSMB, TBX22, SLC44A5, LRIG2, BBS5,
ZNF777, ACSS1, CACTIN, POLR3G, ZNF740, REPIN1, UNC5C, PIF1, PALM, CAPZA3, CABP7, ADAMTSL1, GRIK2, COX8C, EPHA7, TPCN1, FBLL1, MFAP5, SLC35F4, DIPK2A, LOC100128554, C7orf57, ZNF555, FAAP100, DDC,
LINC00424, SENP3, TRIM55, GNGT1, PER3, LINC00327, OBSCN-AS1, HLCS, SPINK1, TAMALIN-AS1, METAP1D, LOC283693, GRIA2, LINC00515, GRIK4, GABRA5, CNTN4, SMARCA1, BAIAP2L2, ZBED3-AS1, BCHE, LOC401134, CYP2E1, LCN12, LINC00473,
NBPF8, SLC52A2, LOC100131939, COL15A1, RBBP9, SLC35F3, MYBBP1A, ELFN2, KCNJ13, RAI1, SRRT, NAGLU, ARID5B, TMEM213, RAG1, MOG, NIPAL1, ESX1, CCDC171, ZNF334, LINC00558, DOLPP1, TBX1, PPFIBP1, CBLN4,
POU3F2, LINC02249, GPLD1, LOC285889, KIF20B, INTS1, ADGRB3, ZNF709, MAN2C1, UNC5CL, MRPL20, P2RX3, PNRC1, PEX11A, DZIP1, CDR1, MARVELD2, C3orf49, GLI2, PPP1R3C, PLPPR1, RING1, AMDHD2, TAFA4, WDR90,
DHX35, C15orf62, IL17RD, TMEM67, ADH4, BCL2, PPP3CC, POLE, EPHX4, CACNA1B, ITGB6, C2CD2L, MOSMO, PNO1, DKK3, DCLK3, SHOX2, SIPA1L3, NRDE2, ZIC5, LOC283484, ZNF366, HUS1B, PRSS35, ZNF155,
AFDN, ANGEL1, SETD1A, PRSS38, VAX2, MESP2, ZDHHC13, POFUT1, LINC02693, RBBP6, AACSP1, LINC02210, FAM9B, POLG, DNAH5, CSMD1, CCHCR1, ADAM3A, CH25H, HACL2, IRF2BP2, SLC16A8, ZNF781, CCDC39, GPAA1,
ZNF99, SHC3, BTF3P13, USP43, SFTA3, AFG2A, TTLL9, MSLN, PIEZO1, LRRC37A5P, PIGK, LOC152225, MAGEE1, RPLP1, MLLT6, TEDAR, LOC100996425, SUN2, ARHGAP44, MAPK4, COL20A1, NCAPH2, COL3A1, ADH1A, RRP1,
SPATA9, GHR, ENPP6, PWP2, JRK, FOXO6, UPP2, POU2F2, ATP5MC2, TSPYL1, MB21D2, TFB2M, CCDC14, ZMIZ2, LOC340107, GALR2, EPHB6, PTGES2, LOC100505797, ZNF850, C10orf95, ZNF552, NAPA-AS1, MEF2D, LOC728743,
MSTO1, SLC22A7, GPR39, TXLNB, DENND5B, NUCLEOLIN, DMP1, DNAH17, DGCR5, FUT5, PRKAA2, RASSF6, LLGL2, ITPR3, CDC50B, SOBP, SIX4, LOC400965, TECRL, EBF3, EEIG2, MCMDC2, LRRC14, LRTM2, LAMA4
